Set: il-6
Species: Homo sapiens
Database: Harmonizome dataset Phosphosite Textmining Biological Term Annotations
Description: Interacting selectively and non-covalently with the interleukin-6 receptor. (Gene Ontology, GO_0005138)
Set type: biological term
Association: protein-biological term associations by occurrence of biological term in abstracts of publications describing phosphosite on protein
Measurement: association by text-mining

Genes (71):
AKT1, AR, ATF2, CD40, CDH5, CEBPB, CHUK, CREB1, EIF4EBP1, EIF4G1, EZR, FOXO1, FOXO3, GCSAM, GSK3A, GSK3B, H3C1, HNRNPA0, IKBKB, IKBKE, IKBKG, IL6ST, IRAK1, IRF3, IRS1,
JAK1, KLF10, LAT2, LCP2, LEPR, LYN, MAP2K4, MAP3K2, MAP3K7, MAPK1, MAPK14, MAPK3, MAPK8, MAZ, MDM2, MTOR, NCOA1, NCOA3, NFKBIA, OSMR, POLR2A, PRKCD, PTK2, PTK2B, RBM4,
RELA, RPS6, RPS6KA5, RPS6KB1, SGK1, SIRPA, SMAD2, SRC, STAT1, STAT2, STAT3, STAT4, STAT5A, STAT6, TAB1, THEMIS2, TNFAIP1, TNK2, TSC2, TWIST1, ZC3H12A
